Organism: Homo sapiens
Source: miEAA, NPInter mature

microRNAs (4):
- hsa-miR-136-3p
- hsa-miR-140-3p
- hsa-miR-218-1-3p
- hsa-miR-371a-3p

microRNA set: NONHSAG050506
